# NFYB4 binding targets

Organism: Arabidopsis thaliana
Source: Plant Cistrome DAP-seq (O'Malley et al. 2016)
Assay: DAP-seq on native, methylated leaf genomic DNA
Peaks: 157
Target rule: peak summit from 1,000 bp upstream to 200 bp downstream of the gene start

Genes with a peak near their start (42):
AT1G05550, AT1G07690, AT1G19485, AT1G28281, AT1G54730, AT1G68670, AT2G01023, AT3G07110, AT3G20557, AT3G22570, AT3G22720, AT3G22723, AT3G28590, AT3G41761, AT3G41762, AT3G41768, AT3G41979, AT4G02920, AT4G10010, AT4G16807, AT4G18593, AT5G01380, AT5G05300, AT5G05310, AT5G10340,
AT5G11416, AT5G35320, AT5G50740, AT5G56790, AT5G65240, AT5G67040, EXPA1, EXPA17, GLR2.8, GONST3, NAC097, OPT4, PAA2, RABA2c, RALFL20, TOM2B, TRM13

Family: CCAATHAP3
GEO sample: GSM1925271
